heme B biosynthetic process
Schizosaccharomyces pombe, Gene Ontology annotations

The chemical reactions and pathways resulting in the formation of heme B, a Fe(II) porphyrin complex readily isolated from the hemoglobin of beef blood, but also found in other proteins including other hemoglobins, myoglobins, cytochromes P-450, catalases, peroxidases as well as b type cytochromes.

Identifier: GO:0006785
Synonyms: haem B biosynthesis; haem B biosynthetic process; heme B anabolism; heme B biosynthesis; heme B formation; heme B synthesis
Parent terms: is a heme biosynthetic process
Aspect: biological process
Evidence codes: IEA electronic annotation; IMP mutant phenotype

Genes annotated directly (2):
- hem13 (coproporphyrinogen III oxidase): involved in, IMP PMID:28377506
- hem4 (uroporphyrinogen-III synthase Ups): involved in, IEA
